congenital myopathy 5
Homo sapiens, Rat Genome Database disease ontology annotations

A congenital myopathy that is characterized by the onset of muscle weakness in infancy manifest as neonatal hypotonia, delayed motor development, and often distal contractures and that has material basis in homozygous or compound heterozygous mutation in the gene encoding titin (TTN) on chromosome 2q31.

Identifier: DOID:0081341
Synonyms: CMYO5; CMYP5; Congenital Myopathy 5 with Cardiomyopathy; Early-Onset Myopathy with Fatal Cardiomyopathy; EOMFC; Salih Cmd
Parent terms: is a cardiomyopathy; is a autosomal recessive disease; is a congenital myopathy
Evidence codes: EXP inferred from experiment; IAGP association of genotype and phenotype

Genes annotated directly (18):
- CBL (Cbl proto-oncogene): IAGP from ClinVar PMID:19571318
- FLNA (filamin A): IAGP from ClinVar PMID:25326637
- LOC126806420: IAGP from ClinVar PMID:21810661; IAGP from ClinVar PMID:24033266
- LOC126806421: IAGP from ClinVar; IAGP from ClinVar PMID:24033266; IAGP from ClinVar PMID:25741868
- LOC126806422: IAGP from ClinVar PMID:10462489; IAGP from ClinVar PMID:25741868
- LOC126806423: IAGP from ClinVar PMID:23861362; IAGP from ClinVar PMID:25741868
- LOC126806424: IAGP from ClinVar PMID:24033266; IAGP from ClinVar PMID:25741868
- LOC126806425: IAGP from ClinVar PMID:18414213; IAGP from ClinVar PMID:23396983; IAGP from ClinVar PMID:25741868
- LOC126806426: IAGP from ClinVar; IAGP from ClinVar PMID:28492532
- LOC126806428: IAGP from ClinVar PMID:18414213; IAGP from ClinVar PMID:23861362
- LOC126806429: IAGP from ClinVar PMID:25741868
- LOC126806430: IAGP from ClinVar PMID:18414213; IAGP from ClinVar PMID:25741868
- LOC126806431: IAGP from ClinVar PMID:23861362; IAGP from ClinVar PMID:25741868
- LOC129935183: IAGP from ClinVar PMID:25741868
- LOC129935184: IAGP from ClinVar PMID:23975875
- LOC129935185: IAGP from ClinVar PMID:25741868
- TTN (titin): EXP from CTD; IAGP from ClinVar; IAGP from OMIM; 25 more
- TTN-AS1 (TTN antisense RNA 1): IAGP from ClinVar; IAGP from ClinVar PMID:17344846; IAGP from ClinVar PMID:17576681; 13 more
